Gene set: ERC2-IT1
Species: Homo sapiens
Database: Enrichr library lncHUB lncRNA Co-Expression
Set type: genes whose expression correlates most with the named gene across public RNA-seq samples
Resource: https://amp.pharm.mssm.edu/lnchub/

Genes (100):
- AGO3 (argonaute RISC catalytic component 3)
- AKAP19 (A-kinase anchoring protein 19)
- ALMS1 (ALMS1 centrosome and basal body associated protein)
- ANKRD36B (ankyrin repeat domain 36B)
- ANKRD61 (ankyrin repeat domain 61)
- BOLL (boule RNA binding protein)
- C20orf144 (chromosome 20 open reading frame 144)
- CCDC144NL (CCDC144A N-terminal like (pseudogene))
- CD160 (CD160 molecule)
- CDR1 (cerebellar degeneration related 1)
- CFAP47 (cilia and flagella associated protein 47)
- CPLANE1 (ciliogenesis and planar polarity effector complex subunit 1)
- DCHS2 (dachsous cadherin-related 2)
- DNAH14 (dynein axonemal heavy chain 14)
- DSPP (dentin sialophosphoprotein)
- EBLN2 (endogenous Bornavirus like nucleoprotein 2)
- ELK4 (ETS transcription factor ELK4)
- ELOA3BP (elongin A3 family member B, pseudogene)
- ELOA3DP (elongin A3 family member D, pseudogene)
- ELOA3P (elongin A3, pseudogene)
- ETDC (embryonic testis differentiation homolog C)
- FAT3 (FAT atypical cadherin 3)
- FSIP2 (fibrous sheath interacting protein 2)
- GCNT7 (glucosaminyl (N-acetyl) transferase family member 7)
- GDAP2 (ganglioside induced differentiation associated protein 2)
- GJA9 (gap junction protein alpha 9)
- GLRA1 (glycine receptor alpha 1)
- GPR18 (G protein-coupled receptor 18)
- H2BC14 (H2B clustered histone 14)
- KMT2C (lysine methyltransferase 2C)
- KRT28 (keratin 28)
- MAK (male germ cell associated kinase)
- MBD5 (methyl-CpG binding domain protein 5)
- MGA (MAX dimerization protein MGA)
- MTX3 (metaxin 3)
- NFIA (nuclear factor I A)
- OCLM
- OR10D3 (olfactory receptor family 10 subfamily D member 3)
- OR1L6 (olfactory receptor family 1 subfamily L member 6)
- OR2A2 (olfactory receptor family 2 subfamily A member 2)
- OR51B6 (olfactory receptor family 51 subfamily B member 6)
- OR51C1 (olfactory receptor family 51 subfamily C member 1)
- OR51F2 (olfactory receptor family 51 subfamily F member 2)
- OR51I2 (olfactory receptor family 51 subfamily I member 2)
- OR51M1 (olfactory receptor family 51 subfamily M member 1)
- OR52B6 (olfactory receptor family 52 subfamily B member 6)
- OR52D1 (olfactory receptor family 52 subfamily D member 1)
- OR52E5 (olfactory receptor family 52 subfamily E member 5)
- OR52H1 (olfactory receptor family 52 subfamily H member 1)
- OR8B4 (olfactory receptor family 8 subfamily B member 4)
- OR8B8 (olfactory receptor family 8 subfamily B member 8)
- OR8D2 (olfactory receptor family 8 subfamily D member 2)
- OR8G1 (olfactory receptor family 8 subfamily G member 1)
- PBOV1 (prostate and breast cancer overexpressed 1)
- PHC3 (polyhomeotic homolog 3)
- PIAS2 (protein inhibitor of activated STAT 2)
- PLEKHA3 (pleckstrin homology domain containing A3)
- POTEH (POTE ankyrin domain family member H)
- POTEM (POTE ankyrin domain family member M)
- POU5F2 (POU domain class 5, transcription factor 2)
- PRSS48 (serine protease 48)
- RGPD5 (RANBP2 like and GRIP domain containing 5)
- RGPD6 (RANBP2 like and GRIP domain containing 6)
- SFT2D2 (SFT2 domain containing 2)
- SHPRH (SNF2 histone linker PHD RING helicase)
- SLC60A2 (solute carrier family 60 member 2)
- SPATA12 (spermatogenesis associated 12)
- SPATA31G1 (SPATA31 subfamily G member 1)
- SPDYE1 (speedy/RINGO cell cycle regulator family member E1)
- SPRY3 (sprouty RTK signaling antagonist 3)
- TAS2R13 (taste 2 receptor member 13)
- TAS2R19 (taste 2 receptor member 19)
- TAS2R3 (taste 2 receptor member 3)
- TAS2R30 (taste 2 receptor member 30)
- TAS2R31 (taste 2 receptor member 31)
- TAS2R39 (taste 2 receptor member 39)
- TAS2R50 (taste 2 receptor member 50)
- TEX47 (testis expressed 47)
- TEX50 (testis expressed 50)
- TNRC6B (trinucleotide repeat containing adaptor 6B)
- TSHZ2 (teashirt zinc finger homeobox 2)
- TULP4 (TUB like protein 4)
- TXNDC8 (thioredoxin domain containing 8)
- TYW5 (tRNA-yW synthesizing protein 5)
- UBN2 (ubinuclein 2)
- USP34 (ubiquitin specific peptidase 34)
- WDPCP (WD repeat containing planar cell polarity effector)
- WDR74 (WD repeat domain 74)
- ZBTB20 (zinc finger and BTB domain containing 20)
- ZC3H6 (zinc finger CCCH-type containing 6)
- ZFHX4 (zinc finger homeobox 4)
- ZNF124 (zinc finger protein 124)
- ZNF286A (zinc finger protein 286A)
- ZNF451 (zinc finger protein 451)
- ZNF460 (zinc finger protein 460)
- ZNF462 (zinc finger protein 462)
- ZNF483 (zinc finger protein 483)
- ZNF519 (zinc finger protein 519)
- ZNF678 (zinc finger protein 678)
- ZNF81 (zinc finger protein 81)
